# CCDC77

Organism: Homo sapiens
Source: miEAA, miRTarBase mature

microRNAs (77):
- hsa-miR-1225-3p
- hsa-miR-1233-3p
- hsa-miR-1247-3p
- hsa-miR-1273h-5p
- hsa-miR-129-5p
- hsa-miR-149-3p
- hsa-miR-1827
- hsa-miR-193b-3p
- hsa-miR-216b-3p
- hsa-miR-219b-3p
- hsa-miR-302f
- hsa-miR-30b-3p
- hsa-miR-30c-1-3p
- hsa-miR-30c-2-3p
- hsa-miR-3175
- hsa-miR-3192-5p
- hsa-miR-34b-3p
- hsa-miR-3622b-5p
- hsa-miR-3672
- hsa-miR-3689a-3p
- hsa-miR-3689b-3p
- hsa-miR-3689c
- hsa-miR-3689d
- hsa-miR-3929
- hsa-miR-3973
- hsa-miR-4327
- hsa-miR-4433a-3p
- hsa-miR-4478
- hsa-miR-4524a-3p
- hsa-miR-455-3p
- hsa-miR-4633-3p
- hsa-miR-4649-3p
- hsa-miR-4716-3p
- hsa-miR-4722-5p
- hsa-miR-4723-5p
- hsa-miR-4728-5p
- hsa-miR-4768-3p
- hsa-miR-4796-3p
- hsa-miR-485-5p
- hsa-miR-490-3p
- hsa-miR-5197-5p
- hsa-miR-520g-3p
- hsa-miR-520h
- hsa-miR-5690
- hsa-miR-5698
- hsa-miR-603
- hsa-miR-6134
- hsa-miR-6500-5p
- hsa-miR-6516-5p
- hsa-miR-665
- hsa-miR-6779-5p
- hsa-miR-6780a-5p
- hsa-miR-6785-5p
- hsa-miR-6788-5p
- hsa-miR-6794-5p
- hsa-miR-6799-5p
- hsa-miR-6807-5p
- hsa-miR-6808-5p
- hsa-miR-6840-3p
- hsa-miR-6851-5p
- hsa-miR-6864-3p
- hsa-miR-6870-5p
- hsa-miR-6874-5p
- hsa-miR-6878-5p
- hsa-miR-6880-5p
- hsa-miR-6883-5p
- hsa-miR-6884-5p
- hsa-miR-6893-5p
- hsa-miR-7106-5p
- hsa-miR-7111-5p
- hsa-miR-7160-5p
- hsa-miR-7851-3p
- hsa-miR-8055
- hsa-miR-8485
- hsa-miR-887-5p
- hsa-miR-890
- hsa-miR-940
